Organism: Sus scrofa
Source: Gene Ontology annotations
Aspect: biological process
Evidence codes: IBA biological aspect of ancestor; IEA electronic annotation

Genes annotated directly (1):
- GRHL2 (grainyhead like transcription factor 2): involved in, IBA

Genes annotated directly: involved in, IEA (9):
- DACT1 (dishevelled binding antagonist of beta catenin 1)
- DVL1 (dishevelled segment polarity protein 1)
- KAT5 (lysine acetyltransferase 5)
- MARCKS (myristoylated alanine rich protein kinase C substrate)
- PKD1 (polycystin 1, transient receptor potential channel interacting)
- PLXNA2 (plexin A2)
- SEMA3C (semaphorin 3C)
- TGFB1 (transforming growth factor beta 1)
- TRIM71 (tripartite motif containing 71)

Further genes annotated to more specific terms (19):
- ATP6AP2 (ATPase H+ transporting accessory protein 2)
- BMP7 (bone morphogenetic protein 7)
- CELSR1 (cadherin EGF LAG seven-pass G-type receptor 1)
- DEAF1 (DEAF1 transcription factor)
- DSP (desmoplakin)
- FOXB1 (forkhead box B1)
- FUZ (fuzzy planar cell polarity protein)
- LRP2 (LDL receptor related protein 2)
- MTHFD1L (methylenetetrahydrofolate dehydrogenase (NADP+ dependent) 1 like)
- PHACTR4 (phosphatase and actin regulator 4)
- PLXNB2 (plexin B2)
- PRICKLE1 (prickle planar cell polarity protein 1)
- RALA (RAS like proto-oncogene A)
- SCRIB (scribble planar cell polarity protein)
- SEMA4C (semaphorin 4C)
- SSBP3 (single stranded DNA binding protein 3)
- TMEM107 (transmembrane protein 107)
- TRAF6 (TNF receptor associated factor 6)
- VASP (vasodilator stimulated phosphoprotein)

GO term: neural tube development
The process whose specific outcome is the progression of the neural tube over time, from its formation to the mature structure. The mature structure of the neural tube exists when the tube has been segmented into the forebrain, midbrain, hindbrain and spinal cord regions. In addition neural crest has budded away from the epithelium.
Identifier: GO:0021915
Parent terms: is a tube development; is a epithelium development; part of nervous system development; part of chordate embryonic development
Child terms with annotated genes: neural tube formation (15); neural tube patterning (4); floor plate development (1)
